Oliguria
Homo sapiens, Harmonizome dataset DisGeNET Gene-Phenotype Associations

Low output of urine, clinically classified as an output below 300-500ml/day. (Human Phenotype Ontology, HP_0100520)

Link: https://www.disgenet.org/browser/0/1/0/C0028961
Set type: phenotype
Association: gene-phenotype associations curated from genetic association studies
Measurement: genetic association by data aggregation from genome-wide association and other genetic association studies

Genes (23):
ALB, AQP2, AVPR2, BTBD8, CAV1, CCN2, CCR6, CFH, CFTR, CST3, CTRC, HBG2, HLA-DRB1, IRF5, KLK1, LCN2, PNMT, POMC, PRSS1, REN, SLC25A20, SPINK1, TTR
